# PMC3149315__F1

Organism: Homo sapiens
Source: Harmonizome dataset PFOCR Pathway Figure Associations 2024
Set type: pathway
Association: protein-pathway associations extracted from figures in published literature
Measurement: association by literature curation

Biosynthetic pathway of GSL and the CIRES procedure (Pathway Figure Optical Character Recognition, )

Genes (7):
- A4GALT (alpha 1,4-galactosyltransferase (P1PK blood group))
- B3GALT4 (beta-1,3-galactosyltransferase 4)
- B3GNT5 (UDP-GlcNAc:betaGal beta-1,3-N-acetylglucosaminyltransferase 5)
- B4GALNT4 (beta-1,4-N-acetyl-galactosaminyltransferase 4)
- B4GALT6 (beta-1,4-galactosyltransferase 6)
- GAL (galanin and GMAP prepropeptide)
- ST3GAL5 (ST3 beta-galactoside alpha-2,3-sialyltransferase 5)

Study: PMC3149315
Link: https://pfocr.wikipathways.org/figures/PMC3149315__F1.html
